MP_ABNORMAL_INTERLEUKIN_2_LEVEL
Mus musculus, MSigDB 2026.2.Mm, Mammalian Phenotype Ontology

anomaly in the amount of a soluble substance elaborated by antigen- or mitogen-stimulated T-cells which induces DNA synthesis in naive lymphocytes

Exact source: MP:0014845

Members (15):
- Il10ra (interleukin 10 receptor, alpha)
- Nfkb1 (nuclear factor of kappa light polypeptide gene enhancer in B cells 1, p105)
- C9orf72 (C9orf72, member of C9orf72-SMCR8 complex)
- Rnf128 (ring finger protein 128)
- Il10 (interleukin 10)
- Mta2 (metastasis-associated gene family, member 2)
- Stat4 (signal transducer and activator of transcription 4)
- Prap1 (proline-rich acidic protein 1)
- Itgal (integrin alpha L)
- Tnk2 (tyrosine kinase, non-receptor, 2)
- Pip4k2c (phosphatidylinositol-5-phosphate 4-kinase, type II, gamma)
- Foxn1 (forkhead box N1)
- Nod2 (nucleotide-binding oligomerization domain containing 2)
- Irf1 (interferon regulatory factor 1)
- Cd44 (CD44 antigen)
